poikilocytosis
Mus musculus, Mouse Genome Informatics, Mammalian Phenotype annotations of single-gene genotypes

blood cells of variable shape on smear

Identifier: MP:0002643
Parent terms: is a abnormal erythrocyte morphology
Child terms with annotated genes: schistocytosis (12)

Genes whose perturbation gives this phenotype (30):
- Arid4a (AT-rich interaction domain 4A): Arid4a<tm1Alb>/Arid4a<tm1Alb> PMID:18728284
- Exoc6 (exocyst complex component 6): Exoc6<hbd>/Exoc6<hbd> PMID:3960859
- Slc4a1 (solute carrier family 4 (anion exchanger), member 1): Slc4a1<tm1Llp>/Slc4a1<tm1Llp> PMID:8808627; Slc4a1<tm1Dmb>/Slc4a1<tm1Dmb> PMID:17715300
- Bnip3l (BCL2/adenovirus E1B interacting protein 3-like): Bnip3l<tm1Ney>/Bnip3l<tm1Ney> PMID:18048346; Bnip3l<tm1.1Gwd>/Bnip3l<tm1.1Gwd> PMID:17420462
- Pdgfrb (platelet derived growth factor receptor, beta polypeptide): Pdgfrb<tm1Sor>/Pdgfrb<tm1Sor> PMID:7958864; Pdgfrb<tm2Sor>/Pdgfrb<tm2Sor> PMID:7958864
- Jak2 (Janus kinase 2): Jak2<tm1.1Jlvl>/Jak2<tm1.1Jlvl> PMID:20472827
- Add2 (adducin 2): Add2<tm1Feb>/Add2<tm1Feb> PMID:10845937
- Atp4a (ATPase, H+/K+ exchanging, gastric, alpha polypeptide): Atp4a<m1Btlr>/Atp4a<m1Btlr> PMID:21976678
- Nckap1l (NCK associated protein 1 like): Nckap1l<m1Iri>/Nckap1l<m1Iri> PMID:19015308
- Gata1 (GATA binding protein 1): Gata1<tm2Sho>/Gata1<tm2Sho> PMID:12149188; Gata1<tm2Sho>/Y PMID:12149188
- Uros (uroporphyrinogen III synthase): Uros<tm1Cged>/Uros<tm1Cged> PMID:16314073
- Foxp3 (forkhead box P3): Foxp3<sf>/Y PMID:2053595
- Nfe2l2 (nuclear factor, erythroid derived 2, like 2): Nfe2l2<tm1Ywk>/Nfe2l2<tm1Ywk> PMID:15210949
- Prdx1 (peroxiredoxin 1): Prdx1<tm1Rave>/Prdx1<tm1Rave> PMID:12891360
- Hba (hemoglobin alpha chain complex): Hba<b2(th)>/Hba<+> PMID:430558; Hba<b3(th)>/Hba<+> PMID:430558
- Nek1 (NIMA (never in mitosis gene a)-related expressed kinase 1): Nek1<kat-2J>/Nek1<kat-2J> PMID:10589692
- Hba-a1 (hemoglobin alpha, adult chain 1): Hba-a1<tm1Led>/Hba-a1<tm1Led> PMID:9242562
- Scarb1 (scavenger receptor class B, member 1): Scarb1<tm1Kri>/Scarb1<tm1Kri> PMID:11861300
- Trf (transferrin): Trf<hpx>/Trf<hpx> PMID:3681112
- Ttc7 (tetratricopeptide repeat domain 7): Ttc7<hea>/Ttc7<hea> PMID:6678340; Ttc7<hea>/Ttc7<hea> PMID:15155459
- Hbb (hemoglobin beta chain complex): Hbb<d3th>/Hbb<d3th> PMID:6313205; Hbb<tm1Unc>/Hbb<tm1Unc> PMID:8475058; Hbb<tm2Unc>/Hbb<+> PMID:9490703
- Sptb (spectrin beta, erythrocytic): Sptb<ja>/Sptb<ja>; Sptb<ja>/Sptb<ja> PMID:6763106
- Ank1 (ankyrin 1, erythroid): Ank1<nb>/Ank1<nb> PMID:1832936; Ank1<Rbc2>/Ank1<Rbc2> PMID:19179303; Ank1<nb>/Ank1<nb> PMID:6763106; 1 more
- Slc11a2 (solute carrier family 11 (proton-coupled divalent metal ion transporters), member 2): Slc11a2<tm1Nca>/Slc11a2<tm1Nca> PMID:15849611
- Lig1 (ligase I, DNA, ATP-dependent): Lig1<tm1Dwm>/Lig1<tm1Dwm> PMID:8696349
- Klf1 (Kruppel-like transcription factor 1 (erythroid)): Klf1<Nan>/Klf1<+> PMID:19409822
- Hba-x (hemoglobin X, alpha-like embryonic chain in Hba complex): Hba-x<tm1Led>/Hba-x<tm1Led> PMID:9242562
- Rasa3 (RAS p21 protein activator 3): Rasa3<scat>/Rasa3<scat> PMID:22773809
- Spta1 (spectrin alpha, erythrocytic 1): Spta1<sph>/Spta1<sph> PMID:14451913; Spta1<sph-2Bc>/Spta1<sph-2Bc> PMID:6841965; Spta1<ihj>/Spta1<ihj>; 4 more
- Hbb-b1 (hemoglobin, beta adult major chain): Hbb-b1<MommeD7>/Hbb-b1<+> PMID:23040355; Hbb-b1<Rbc13>/Hbb-b1<+> PMID:23040355

Further genes annotated to more specific terms (4):
- Slc20a1 (solute carrier family 20, member 1)
- Prkab1 (protein kinase, AMP-activated, beta 1 non-catalytic subunit)
- Cd59b (CD59b antigen)
- Prdx2 (peroxiredoxin 2)
